Charcot-Marie-Tooth disease type 3
Xenopus tropicalis, Alliance of Genome Resources disease annotations

A Charcot-Marie-Tooth disease that is characterized by motor and sensory peripheral neuropathies caused by demyelination.

Identifier: DOID:0050540
Synonyms: CMT3; Dejerine Sottas disease; Dejerine-Sottas hypertrophic neuropathy; Dejerine Sottas neuropathy; Dejerine-Sottas neuropathy, autosomal dominant; Dejerine Sottas syndrome
Parent terms: is a autosomal dominant disease; is a autosomal recessive disease; is a Charcot-Marie-Tooth disease
Evidence codes: IEA electronic annotation

Associated genes (4):
- egr2 (early growth response 2): implicated via orthology, IEA based on EGR2 (Hsa)
- mpz (myelin protein zero): implicated via orthology, IEA based on MPZ (Hsa), Mpz (Mmu)
- pmp22 (peripheral myelin protein 22): implicated via orthology, IEA based on PMP22 (Hsa), Pmp22 (Mmu)
- prx (periaxin): implicated via orthology, IEA based on PRX (Hsa)
